axon extension involved in axon guidance
Mus musculus, Gene Ontology annotations

The long distance growth of a single cell process, that is involved in the migration of an axon growth cone, where the migration is directed to a specific target site by a combination of attractive and repulsive cues.

Identifier: GO:0048846
Parent terms: is a axon extension; part of axon guidance
Aspect: biological process
Evidence codes: IEA electronic annotation; IMP mutant phenotype; ISO sequence orthology; ISS sequence or structural similarity

Genes annotated directly (9):
- Alcam (activated leukocyte cell adhesion molecule): involved in, ISS
- Nrp1 (neuropilin 1): involved in, IMP PMID:22790009; IEA
- Nrp2 (neuropilin 2): involved in, IMP PMID:22790009; IEA
- Sema3a (sema domain, immunoglobulin domain (Ig), short basic domain, secreted, (semaphorin) 3A): involved in, IMP PMID:22790009
- Sema3f (sema domain, immunoglobulin domain (Ig), short basic domain, secreted, (semaphorin) 3F): involved in, IMP PMID:22790009
- Slit1 (slit guidance ligand 1): involved in, IEA; ISO
- Slit2 (slit guidance ligand 2): involved in, IEA; ISO
- Slit3 (slit guidance ligand 3): involved in, IEA; ISO
- Smo (smoothened, frizzled class receptor): involved in, ISO
